# Cornelia de Lange syndrome 2

Organism: Drosophila melanogaster
Source: Alliance of Genome Resources disease annotations
Evidence codes: IEA electronic annotation

A Cornelia de Lange syndrome that has material basis in a mutation in the SMC1A gene, which encodes a subunit of the cohesin complex, on chromosome Xp11.

Associated genes (1):
- SMC1 (Structural maintenance of chromosomes 1): implicated, CEA (P{TRiP.HMS01340}unspecified) PMID:37036413; CEA (P{TRiP.GL00558}unspecified) PMID:37036413 | implicated via orthology, IEA based on SMC1 (Sce), SMC1A (Hsa)

Identifier: DOID:0080506
Synonyms: CDLS2
Parent terms: is a X-linked dominant disease; is a Cornelia de Lange syndrome
